Organism: Homo sapiens
Source: miEAA, GO Annotations indirect mature

microRNAs (31):
hsa-miR-1234-3p, hsa-miR-1245a, hsa-miR-136-3p, hsa-miR-143-5p, hsa-miR-1470, hsa-miR-378a-5p, hsa-miR-4287, hsa-miR-4317, hsa-miR-4421, hsa-miR-4469, hsa-miR-4503, hsa-miR-4667-3p, hsa-miR-4685-3p, hsa-miR-4695-5p, hsa-miR-4713-5p, hsa-miR-548c-3p, hsa-miR-564, hsa-miR-5693, hsa-miR-5699-3p, hsa-miR-629-3p, hsa-miR-6499-3p, hsa-miR-6513-3p, hsa-miR-6778-3p, hsa-miR-6790-3p, hsa-miR-6792-5p,
hsa-miR-6821-3p, hsa-miR-6867-3p, hsa-miR-7107-5p, hsa-miR-7113-3p, hsa-miR-8079, hsa-miR-891a-3p

microRNA set: putrescine catabolic process (GO:0009447)
